Organism: Homo sapiens
Source: Harmonizome dataset Pathway Commons Protein-Protein Interactions
Set type: interacting protein
Association: protein-protein associations from low-throughput or high-throughput protein-protein interaction data
Measurement: association by data aggregation

Genes (211):
ACAD11 ACTB ACTN1 ACTN3 ACTR3 AKAP9 ANAPC5 ANKFY1 AP2A1 ARPC2 ASB2 ATG2A BICD1 BRD8 CCAR1 CCDC106 CDC16 CDC5L CGN CHM CLASP2 CLCF1 CNN1 COPB2 COPG2
CPSF6 CPT1A CTNNB1 CTTN CWC15 CWC27 DDX39A DDX3X DDX41 DDX50 DLGAP4 DNTTIP1 EDC4 EEF1A2 EPB41L5 ESR1 ESR2 FAM120A FIP1L1 FLG FLNB FLNC FMR1 FTSJ3 GFAP
GIGYF1 GNB3 GNL2 GNL3 GOLGA3 GOLGA4 GSN GSPT1 GTF3C1 GTF3C4 GTF3C5 GTPBP4 H1-2 HCFC1 HCFC2 HDAC1 HDAC2 HDAC3 HDAC5 HEATR4 HMGB1 HP1BP3 HSPA6 HSPA8 HTATSF1
KATNAL2 KHDRBS1 KRI1 LAD1 LARP1 LAS1L LONP1 LRRC1 LRRC59 LYAR MED1 MED12 MED13 MED14 MED16 MED17 MED23 MED24 MED27 MED4 MIDEAS MRPL44 MRPL45 MRPS15 MRPS2
MRPS21 MRPS22 MRPS27 MRPS31 MRPS5 MRPS9 MTA2 MYBBP1A MYL6 MYLK2 MYO1C MYO3B NAT10 NBPF8 NCBP1 NCOA3 NOP56 NRIP1 NUP205 PABPC1L PABPC3 PABPC5 PBRM1 PELP1 PES1
PIK3R4 PKP3 PRDX3 PRDX4 PREPL PRKDC PRKRA PROSER2 PRPF31 PRPH PRRC2C PSMD1 PTCD3 RACK1 RALY RARA RARB RBM10 RBM14 RBM25 RBM43 RBM47 RBMXL2 RMDN3 RPF2
RPL13AP3 RPL17 RPL18A RPL23 RPL23A RPL29 RPL32 RPL36 RPL36AL RPL3L RPL7 RPL7A RPLP0 RPS11 RPS13 RPS16 RPS18 RPS24 RPS25 RPS26 RPS27L RPS3 RPS4X RPS4Y1 RPS6
RPS7 RPS9 RRBP1 RRP12 RTCB SCN1A SERBP1 SF3A1 SF3B3 SIN3A SIPA1L2 SLC7A6 SMARCA5 SMARCC2 SMC1A SMN2 SMTN SND1 SPRR1B SRSF2 SRSF5 SSR1 SYNGAP1 TAF15 TBL1X
TCOF1 TEX10 THOC6 THRA TOGARAM1 TRIM24 TRIM27 VDR VIM WDR18 WDR62

Set: HR
hair growth associated. This gene encodes a protein that is involved in hair growth. This protein functions as a transcriptional corepressor of multiple nuclear receptors, including thyroid hormone receptor, the retinoic acid receptor-related orphan receptors and the vitamin D receptors, and it interacts with histone deacetylases. The translation of this protein is modulated by a regulatory open reading frame (ORF) that exists upstream of the primary ORF. Mutations in this upstream ORF cause Marie Unna hereditary hypotrichosis (MUHH), an autosomal dominant form of genetic hair loss. Mutations in this gene also cause autosomal recessive congenital alopecia and atrichia with papular lesions, other diseases resulting in hair loss. Two transcript variants encoding different isoforms have been found for this gene. [provided by RefSeq, Oct 2014] (NCBI Entrez Gene Database, 55806)
Link: http://www.ncbi.nlm.nih.gov/gene/55806
